# modulation of chemical synaptic transmission (GO:0050804)

Organism: Caenorhabditis elegans
Source: WormEnrichr library Coexpression Predicted GO Biological Process 2018
Set type: genes predicted for the term from their co-expression with genes already linked to it

Genes (200):
aat-5, abts-3, acr-19, acy-1, acy-2, aex-3, aex-6, amt-3, avr-14, B0198.3, bug-1, cab-1, cal-4, camt-1, cat-1, ccb-1, cdk-14, cdka-1, ceh-17, ceh-24, cfi-1, cha-1, che-12, cho-1, ckk-1,
ckr-2, clip-1, cmk-1, cpna-4, cpna-5, cwp-5, daf-37, daf-5, dgk-1, dlk-1, dop-1, dop-2, dop-3, dop-5, dop-6, dyc-1, dyn-1, eat-4, egl-10, egl-19, egl-2, egl-21, egl-3, egl-36, egl-47,
egl-8, exc-7, F10E7.9, F21D12.3, F54C9.7, feh-1, flp-1, flp-18, flp-9, frm-3, gar-1, gar-2, gar-3, gbb-1, gbb-2, gcy-15, glc-3, glc-4, glr-1, glr-3, glr-5, gnrr-4, gpa-2, gpa-3, gpa-7,
gpcp-1, grk-2, hda-4, hif-1, hlh-30, ida-1, jnk-1, jph-1, K09E9.4, kcc-2, kcnl-2, kin-1, kin-2, kin-29, klu-1, klu-2, lad-2, lgc-30, lgc-39, lgc-41, lgc-46, lgc-50, lgc-55, lgc-56, lgc-57,
lgc-58, lin-14, lin-2, lron-14, M03C11.1, madd-4, mapk-15, marc-5, mec-1, mec-4, mgl-2, mgl-3, nca-2, ncx-4, nhr-6, nlg-1, nlp-14, npr-16, npr-18, npr-27, npr-3, odr-3, olrn-1, pde-1, pde-3,
pde-4, pdfr-1, plc-1, ptl-1, ptp-3, qui-1, rab-3, rab-37, rbf-1, rga-6, rimb-1, sad-1, saeg-1, sbt-1, scd-2, sem-4, ser-2, slo-1, slo-2, snf-11, sng-1, snn-1, snt-1, snt-3, snt-4,
snt-7, sol-1, sta-1, sulp-1, syd-1, syg-1, tag-180, tax-6, tbc-16, tbc-8, tmc-1, tom-1, tpa-1, trk-1, trp-1, trp-2, twk-17, twk-29, twk-39, twk-43, twnk-1, tyra-3, ubc-17, ubc-21, unc-10,
unc-103, unc-104, unc-13, unc-14, unc-16, unc-17, unc-18, unc-2, unc-25, unc-31, unc-36, unc-41, unc-43, unc-47, unc-49, unc-58, unc-64, unc-7, unc-73, unc-77, unc-79, unc-80, unc-9, zag-1, zfh-2
